Organism: Homo sapiens
Source: Harmonizome dataset GAD Gene-Disease Associations
Set type: disease
Association: gene-disease associations curated from genetic association studies
Measurement: genetic association by data aggregation from genome-wide association and other genetic association studies

Genes (41):
ATG16L1, BRWD1, CDKAL1, CXCL11, ECM1, F2, F5, FCER1A, GSTM1, GSTT1, HLA-DQA1, IBD5, IL10, IL12B, IL1B, IL1R1, IL23R, IL4, IL4R, IRF5, IRGM, ITLN1, ITPA, LTA, MICA,
MST1, MTHFR, MTR, MTRR, NAT2, NKX2-3, NLRP1, NOD1, NOD2, NR1I2, NR3C1, PTGER4, PTPN22, TLR4, TNF, TPMT

Gene list: inflammatory bowel disease, nos; inflammatory bowel diseases
disease cluster belonging to disease group immune (Genetic Association Database)
